GO term: interleukin-20 receptor complex
Species: Macaca mulatta
Database: Gene Ontology annotations
Description: A protein complex composed of an alpha and a beta receptor subunit and an interleukin ligand. In human, Interleukin-19, -20 and -24 bind IL20RA/IL20RB receptor subunits and Interleukin-20 and -24 bind IL22RA1/IL20RB receptor subunits.
Identifier: GO:0030876
Synonyms: IL-20 receptor complex
Parent terms: is a plasma membrane signaling receptor complex
Aspect: cellular component
Evidence codes: IEA electronic annotation

Genes annotated directly: part of, IEA (4):
- IL20 (interleukin 20)
- IL20RA (interleukin 20 receptor subunit alpha)
- IL20RB (interleukin 20 receptor subunit beta)
- IL22RA1 (interleukin 22 receptor subunit alpha 1)
